# BH4-deficient hyperphenylalaninemia C

Organism: Xenopus tropicalis
Source: Alliance of Genome Resources disease annotations
Evidence codes: IEA electronic annotation

A tetrahydrobiopterin (BH4)-deficient hyperphenylalaninemia that is characterized by hyperphenylalaninemia, depletion of the neurotransmitters dopamine and serotonin, and progressive cognitive and motor deficits and that has material basis in homozygous or compound heterozygous mutation in the QDPR gene, which encodes an enzyme involved in the salvage pathway for BH4, on chromosome 4p15.

Associated genes (1):
- qdpr (quinoid dihydropteridine reductase): implicated via orthology, IEA based on QDPR (Hsa)

Identifier: DOID:0081130
Synonyms: DHPR DEFICIENCY; DIHYDROPTERIDINE REDUCTASE DEFICIENCY; Dihydropteridine Reductase Deficiency Disease; HPABH4C; HYPERPHENYLALANINEMIA, TETRAHYDROBIOPTERIN-DEFICIENT, DUE TO DHPR DEFICIENCY; QDPR DEFICIENCY
Parent terms: is a autosomal recessive disease; is a tetrahydrobiopterin (BH4)-deficient hyperphenylalaninemia; is a phenylketonuria
